Sorex portenkoi: curated Gene Ontology annotations
Source: UniProt-GOA
Evidence codes: ISS sequence or structural similarity

mitochondrial inner membrane (cellular component, GO:0005743)
- MT-CYB (Cytochrome b): located in, ISS
